protein O-linked glycosylation via mannose
Aspergillus nidulans FGSC A4, Gene Ontology annotations

A glycoprotein biosynthetic process starting with the covalent linkage of a mannose via an alpha-glycosidic bond to the oxygen atom of a serine or threonine side chain in a protein, which can be further elongated with the sequential addition of sugar units resulting in the formation of a protein O-linked glycan.

Identifier: GO:0035269
Synonyms: protein amino acid O-linked mannosylation
Parent terms: is a protein O-linked glycosylation
Aspect: biological process
Evidence codes: IBA biological aspect of ancestor; IDA direct assay; IEA electronic annotation

Genes annotated directly (3):
- pmt1 (dolichyl-phosphate-mannose-protein mannosyltransferase pmtB): involved in, IBA
- pmt2 (dolichyl-phosphate-mannose-protein mannosyltransferase pmtA): involved in, IBA; IEA | acts upstream of or within, IDA PMID:15184583
- pmt4 (dolichyl-phosphate-mannose-protein mannosyltransferase): involved in, IBA; IEA
